autosomal recessive limb-girdle muscular dystrophy type 2K
Xenopus laevis, Alliance of Genome Resources disease annotations

An autosomal recessive limb-girdle muscular dystrophy that has material basis in homozygous or compound heterozygous mutation in the gene encoding protein O-mannosyltransferase (POMT1).

Identifier: DOID:0110297
Synonyms: autosomal recessive limb-girdle muscular dystrophy 11; LGMD2K; LGMDR11; limb-girdle muscular dystrophy-dystroglycanopathy, type C1; limb-girdle muscular dystrophy-intellectual disability syndrome; limb-girdle muscular dystrophy, type 2K
Parent terms: is a autosomal recessive limb-girdle muscular dystrophy
Evidence codes: IEA electronic annotation

Associated genes (1):
- pomt1.S (protein-O-mannosyltransferase 1 S homeolog): implicated via orthology, IEA based on POMT1 (Hsa)
